Set: Purine nucleoside phosphorylase deficiency ORPHA:760
Species: Homo sapiens
Database: Enrichr library Orphanet Augmented 2021
Set type: genes associated with a disease
Resource: http://www.orphadata.org/

Genes (101):
- ABRACL (ABRA C-terminal like)
- ABT1 (activator of basal transcription 1)
- APEX2 (apurinic/apyrimidinic endodeoxyribonuclease 2)
- APRT (adenine phosphoribosyltransferase)
- ARPC1B (actin related protein 2/3 complex subunit 1B)
- ARPC3 (actin related protein 2/3 complex subunit 3)
- ASF1B (anti-silencing function 1B histone chaperone)
- BAK1 (BCL2 antagonist/killer 1)
- BAZ1A (bromodomain adjacent to zinc finger domain 1A)
- BCL2L12 (BCL2 like 12)
- BORA (BORA aurora kinase A activator)
- BRMS1 (BRMS1 transcriptional repressor and anoikis regulator)
- CAPZA1 (capping actin protein of muscle Z-line subunit alpha 1)
- CDCA4 (cell division cycle associated 4)
- CKLF (chemokine like factor)
- CKS2 (CDC28 protein kinase regulatory subunit 2)
- CLIC1 (CLIC family member 1)
- CLP1 (cleavage factor polyribonucleotide kinase subunit 1)
- DDX21 (DExD-box helicase 21)
- DDX39A (DExD-box helicase 39A)
- E2F4 (E2F transcription factor 4)
- EIF3D (eukaryotic translation initiation factor 3 subunit D)
- EIF4A3 (eukaryotic translation initiation factor 4A3)
- ELF4 (E74 like ETS transcription factor 4)
- GCH1 (GTP cyclohydrolase 1)
- GLA (galactosidase alpha)
- HAUS8 (HAUS augmin like complex subunit 8)
- HDAC1 (histone deacetylase 1)
- HNRNPF (heterogeneous nuclear ribonucleoprotein F)
- KARS1 (lysyl-tRNA synthetase 1)
- KTI12 (KTI12 chromatin associated homolog)
- LBR (lamin B receptor)
- LRR1 (leucine rich repeat protein 1)
- LYAR (Ly1 antibody reactive)
- MAD2L1BP (MAD2L1 binding protein)
- MAGOH (mago homolog, exon junction complex subunit)
- MCM5 (minichromosome maintenance complex component 5)
- MGAT2 (alpha-1,6-mannosyl-glycoprotein 2-beta-N-acetylglucosaminyltransferase)
- MICB (MHC class I polypeptide-related sequence B)
- MTFP1 (mitochondrial fission process 1)
- MTFR2 (mitochondrial fission regulator 2)
- MYC (MYC proto-oncogene, bHLH transcription factor)
- NIP7 (nucleolar pre-rRNA processing protein NIP7)
- NOP10 (NOP10 ribonucleoprotein)
- NOP16 (NOP16 nucleolar protein)
- NOP2 (NOP2 nucleolar protein)
- NR2C2AP (nuclear receptor 2C2 associated protein)
- NUP37 (nucleoporin 37)
- NXT1 (nuclear transport factor 2 like export factor 1)
- ORMDL2 (ORMDL sphingolipid biosynthesis regulator 2)
- PDSS1 (decaprenyl diphosphate synthase subunit 1)
- PFN1 (profilin 1)
- PGM2 (phosphoglucomutase 2)
- PHF5A (PHD finger protein 5A)
- PMAIP1 (phorbol-12-myristate-13-acetate-induced protein 1)
- PNP (purine nucleoside phosphorylase)
- POLE3 (DNA polymerase epsilon 3, accessory subunit)
- POLR1C (RNA polymerase I and III subunit C)
- POLR1H (RNA polymerase I subunit H)
- PPIF (peptidylprolyl isomerase F)
- PPIH (peptidylprolyl isomerase H)
- PPP1CA (protein phosphatase 1 catalytic subunit alpha)
- PPP4C (protein phosphatase 4 catalytic subunit)
- PRELID1 (PRELI domain containing 1)
- PRR13 (proline rich 13)
- PSMA1 (proteasome 20S subunit alpha 1)
- PSMA5 (proteasome 20S subunit alpha 5)
- PSMB3 (proteasome 20S subunit beta 3)
- PSME2 (proteasome activator subunit 2)
- PSMG2 (proteasome assembly chaperone 2)
- PYM1 (PYM1 exon junction complex associated factor)
- RAB5IF (RAB5 interacting factor)
- RAB8A (RAB8A, member RAS oncogene family)
- RCC1 (regulator of chromosome condensation 1)
- RFC2 (replication factor C subunit 2)
- RGS10 (regulator of G protein signaling 10)
- RPIA (ribose 5-phosphate isomerase A)
- RPS6KA1 (ribosomal protein S6 kinase A1)
- SDF2L1 (stromal cell derived factor 2 like 1)
- SEC61B (SEC61 translocon subunit beta)
- SHKBP1 (SH3KBP1 binding protein 1)
- SLBP (stem-loop histone mRNA binding protein)
- SLC25A19 (solute carrier family 25 member 19)
- SLC25A5 (solute carrier family 25 member 5)
- SLC50A1 (solute carrier family 50 member 1)
- SNRNP40 (small nuclear ribonucleoprotein U5 subunit 40)
- SNRPB (small nuclear ribonucleoprotein polypeptides B and B1)
- SNRPG (small nuclear ribonucleoprotein polypeptide G)
- STK26 (serine/threonine kinase 26)
- STXBP2 (syntaxin binding protein 2)
- TACC3 (transforming acidic coiled-coil containing protein 3)
- TAGLN2 (transgelin 2)
- TALDO1 (transaldolase 1)
- THOC6 (THO complex subunit 6)
- TNIP2 (TNFAIP3 interacting protein 2)
- TOE1 (target of EGR1, exonuclease)
- TUBA1C (tubulin alpha 1c)
- USP39 (ubiquitin specific peptidase 39)
- UXT (ubiquitously expressed prefoldin like chaperone)
- VASP (vasodilator stimulated phosphoprotein)
- ZDHHC12 (zDHHC palmitoyltransferase 12)
